Transcription factor: PEG3 (paternally expressed 3)
Species: Homo sapiens
Database: ChEA3 tissue library, retina
Content: genes co-expressed with the factor in samples of this tissue

Co-expressed genes (300):
ZIM2, MAGEE2, PAK3, PAK5, GPRASP3, ZNF528, ABAT, DACH2, MSI2, CDH20, INTS6L, NEXMIF, ZNF418, INPP5F, ZNF135, CBLN2, NLGN4X, ZIK1, PCYT1B, TENM1, ZNF711, CTD-3018O17.5, ZNF521, RNF144A, ZNF577,
SUGP2, KLHL14, B3GALNT1, PLCH1, GNG2, REEP1, VSTM2B, ASXL3, GRIA2, HUNK, FRRS1L, PKIA, ZNF662, FGF9, CECR2, ULK2, LRRC49, NHS, KIF5C, AC006115.6, SEZ6L, CELF4, DCLK1, ASTN1, SLITRK2,
RALGPS1, SYT11, ATP9A, SHISA7, ZDHHC8BP, SEPTIN3, ADAMTS18, RRN3P1, TCP11X2, ZNF776, GLRA2, ZMAT1, ELAVL3, ATXN7L3B, GPRASP2, PPP1R16B, ATL1, RTN1, LETM1P2, ONECUT2, ZFP3, ZIC3, KCTD15, SLC4A8, GABRA3,
MYT1, BTBD3, GABBR1, SLC7A3, POLI, PTPRO, NOVA2, HYDIN2, ZNF154, KIDINS220, PJA1, ZNF606, MAPT, SNN, MSTN, PDE4B, PIP4K2B, MAP6, DIPK1C, TCEAL7, PCDH19, NXF2B, DRP2, KIAA0408, DPY19L3,
ZNF594, C14orf132, GRIA1, ZSWIM5, ZCCHC12, TMOD2, ZNF439, ZNF738, HTATSF1, CELF5, CD24, LSAMP, TIAM1, MTCYBP21, RP13-346H10.2, CDH7, CRABP1, EPM2AIP1, MTURN, MPO, SMIM17, ADARB1, C2CD5, PAX6, PPM1E,
MAGOH2P, CNTNAP4, CASTOR3P, BNIP3P9, ZFP28, DSCAM, NCAN, SLC37A1, TMEM35A, CD200, ARK2C, AC074141.3, ISL1, MTMR4, WSB1, DNMT3B, WNK3, PGM2L1, CHD6, RIMS3, RNF146, NUDT11, SEMA6A, CTC-360J11.4, SEPTIN6,
GPR173, GREB1L, DNAAF9, ARMCX4, MARK1, SOX2, RP11-359E7.3, TMEM121B, CNR1, GATM, UNC5C, SCUBE3, INA, SCN2A, ZNF417, MAPK8, CTD-2542C24.3, ZNF337, RP11-420K14.2, CLVS2, TMTC2, FSTL4, ELAVL2, PREX1, NSG1,
AGO4, DCLK2, ZNF559, DCC, NXF4, SOX3, CALM2, AF186192.5, KDM3B, RP11-57G22.1, AC006116.22, C3orf70, MGAT3, HMGN2P15, CDK14, LUC7L3, RP5-981L23.2, PTPRD, ATAT1, NALF2, PTCH1, KCNQ2, ZNF780B, RP3-389A20.5, CELF2,
CUX2, POU4F1, CBFA2T2, FXYD6, ZNF559-ZNF177, GTF2IP4, XPR1, LRRN3, RAB11FIP4, MTND6P21, GTF2IP1, JAKMIP2, ZNF254, ZNF423, YPEL1, SPIN3, NOVA1, KIF3A, POGZ, CENPVL1, RP11-141O19.1, TMSB15A, ZKSCAN2, ZNF737, PCDH11X,
MAPK10, SYT13, CACNG4, TAC1, ANK2, NCAM1, SMIM18, GPM6B, NAP1L3, STMN2, KIAA0232, EBF3, MAPRE2, DLG2, GRB10, ZNF512, VASH2, NR2E1, TEKT1, TAFA5, JPH4, RP11-182J1.14, STMN1, ZNF532, ARHGAP21,
PLEKHA6, KLHL1, PIAS1, CADM3, ANKRD46, CRMP1, CASD1, DCX, ZNF302, ATCAY, MAGEA8, CTC-325H20.7, RAB3C, TRIM52, LINC02693, RNPC3, SOCS7, PHF10, FAM168A, GOLGA6L9, TMEM178A, ANP32A, ZNF248, ZSCAN29, DLG3,
CTB-167G5.7, MLLT11, STK32A, TMTC4, ST8SIA2, CHRNB3, OTUD7A, NLGN3, ZC3H13, ZNF821, PNMA3, RUFY3, ZNF558, TOX, PFKM, RALYL, FAXC, SATB1, ICA1L, GDPD2, RIMKLB, PSD2, RP11-242D8.2, AP4B1, DOP1A
